Gene list: MELEVODOPA
Species: Homo sapiens
Database: Harmonizome dataset DGIdb Drug Targets 2026
Link: https://dgidb.org/results?searchType=drug&searchTerms=MELEVODOPA
Set type: drug
Association: protein-drug associations by data aggregation and curation
Measurement: association by data aggregation

Genes (7):
ARSA, DRD5, DRD4, DRD3, HSD17B10, DRD1, DRD2
